TCEA2 (Homo sapiens): relations recorded in MSigDB transcription factor motif sets

TCEA2 has its expression controlled by PAX4; PITX2; REL; RELA; STAT1; STAT5A; STAT5B.